Organism: Rattus norvegicus
Source: Gene Ontology annotations
Aspect: biological process
Evidence codes: ISO sequence orthology

Genes annotated directly (1):
- Foxf1 (forkhead box F1): acts upstream of or within, ISO

GO term: detection of wounding
The series of events by which an injury stimulus is received and converted into a molecular signal.
Identifier: GO:0014822
Synonyms: detection of injury
Parent terms: is a detection of external stimulus; is a response to wounding
